Organism: Saccharomyces cerevisiae S288C
Source: Gene Ontology annotations
Aspect: biological process
Evidence codes: IBA biological aspect of ancestor; IEA electronic annotation; IGI genetic interaction; IMP mutant phenotype

Genes annotated directly (3):
- TRF5 (non-canonical poly(A) polymerase TRF5): involved in, IGI with PAP2 PMID:17179095; IEA
- PAP2 (non-canonical poly(A) polymerase PAP2): involved in, IGI with TRF5 PMID:17179095; IEA
- RRP6 (exosome nuclease subunit RRP6): involved in, IMP PMID:17179095; IBA

GO term: histone mRNA catabolic process
The chemical reactions and pathways resulting in the breakdown of histone messenger RNA (mRNA).
Identifier: GO:0071044
Parent terms: is a nuclear-transcribed mRNA catabolic process; is a histone mRNA metabolic process
